Top 500 up genes for SARS-CoV-2 infection in Rhesus macaques at Group 3 dose in Bronchoalveolar Lavage at 4 DPI from GSE156701
Homo sapiens, Enrichr library COVID-19 Related Gene Sets 2021

Study: GSE156701
Set type: gene sets from coronavirus studies: infection signatures, host interactors and screen hits
Resource: https://maayanlab.cloud/covid19/

Genes (462):
RUSC1, GYG2, SUSD1, IFITM10, ULBP2, AZU1, ANKLE1, FLT3, ITGA2, WIPI1, RIPK3, SMCHD1, MFSD12, UAP1L1, SEC23IP, CPAP, SLFN5, SLC16A12, ENTREP2, CLCA2, CHAF1A, SIGLEC1, SLCO2A1, LY6D, LY6E,
CITED2, CHDH, HLCS, APOBEC3B, PANX1, PDGFRB, KRABD1, SLC5A7, IFI6, FGFBP1, PANK3, DCLK2, ADAMTS15, HHIPL1, RNASE3, ADAMTSL5, CEACAM5, GPRIN3, XAF1, RIGI, TRIP13, ERV3-1, MX2, MATN1, MARS2,
FOXRED2, GGCX, ITLN1, CRTC3, SLC44A5, CENPT, SNX27, PKLR, SLC24A4, GABRB1, OPN3, DOCK10, TACC3, POLQ, PLA2G4C, HELZ2, JAK2, SLC39A14, GSTA5, CDH15, STAT2, ADAM10, TRIM25, DHX58, PADI1,
ALPP, FANCA, DLGAP5, ASS1, CCR2, IGFBP4, ZSCAN32, SARS2, DUSP6, EPSTI1, CREB3L1, FCN1, C2, PUS1, SLC27A4, TINAGL1, CMPK2, DHFR, ARID5A, RGL1, IPO9, EME1, NRP1, FLRT2, MAP4,
DHRS2, CYP2J2, GABRP, PARP12, RBP1, CCNO, CACNA1D, NUP205, COCH, PLK4, TMEM123, TMTC1, CTSD, IRAK1, AMZ1, MKI67, GRN, LHFPL2, SAMHD1, OAS1, SLC6A4, NCKIPSD, METTL4, DNASE2B, MCM5,
ERP27, NEIL3, EPHB1, LGALS3BP, REC8, FTSJ3, HMG20A, GJB2, PAQR8, CCR5, EIF2AK2, HERC5, APOL1, ATP11A, CDYL2, ZNF3, SCD, DNM1, RPS15A, BTN3A1, TCF19, KLHDC7B, EVC2, MCM3, AP3M2,
TMEM184B, CDC23, MUC1, DPP4, PLA2G4A, ZRANB3, ARSJ, PRR4, HPSE, CCDC15, MYADM, KRT4, OAS3, PACSIN1, TTC24, PTPRS, OASL, PCDHGA6, SLC35F3, UPK3B, MVB12B, GPD1L, FRMD8, DEPDC1B, TRAIP,
PRX, GFRA1, ANKFY1, STAT1, ELMO1, TTC31, KCNN2, FER1L5, CCNB2, CDCA5, EXD2, PDE3B, SLC39A8, PTCRA, DRD1, KIFC1, PRSS36, IFI16, GANC, SUV39H1, TRIM6, ECT2, RSAD2, NCAPG2, OR52B6,
ZNF100, SDC3, PLXDC2, ZNF846, PLEKHN1, ZNF34, E2F7, ADCK1, NGFR, FAM111B, CLEC1B, DTL, TMEM62, TM4SF19, BPIFB2, IRF7, TNFRSF11A, CNP, PYCR1, DPYD, RRM2, EVC, SPIN3, ADPGK, SIGLEC14,
FLVCR2, SHISA8, BTBD9, IFIT5, TMEM86A, MCM9, NUP160, ZWINT, VPS33B, TYMP, RAD51AP1, APOBEC3G, FANCI, COL15A1, TTC39C, LIMK1, PARP9, GZMA, TLR1, MUC12, IFIT1, BMPR2, LPCAT3, IFI44, KRT7,
ST6GALNAC3, CNPPD1, TMEM109, MTPAP, GIMAP4, VANGL2, SLC41A2, ATP13A1, CDC25B, HYLS1, ELP3, ADRB3, GAN, NPC1L1, SPPL2A, CLN6, TMEM135, UBIAD1, TM7SF3, PPIL2, PTGIR, GPRC5A, OAS2, DNAJC1, PBK,
LSM11, CDK5RAP1, HERC6, SLC46A2, CLCA1, RNASE2, ATP13A2, DCLRE1C, RAB30, POLD1, NUP88, CHST12, CTPS1, WNT5A, KRT6C, IFIT3, FANCC, POLR1B, TRIM14, SEC61A1, LMF2, KRT17, TTK, MOB3C, FANCB,
MCOLN2, UPK1B, BUB1B, FADS2, UBQLNL, MELK, ZNF541, APOL2, WDHD1, HECTD3, PLA1A, DISC1, ISG15, TOP3A, MAP2K6, VSIG2, SHCBP1, RAB15, PPFIBP2, DLEU7, FOXN4, KNTC1, SLC47A1, PKMYT1, XRCC3,
ARHGAP11A, POC1A, PELO, TM4SF1, RBM44, VGLL3, PARP10, FCHO1, UHRF1, PI4K2B, IL22RA1, CYP2U1, ZNF573, ALDH1A2, ZXDC, PARP15, SLCO1A2, LRRN4, IFFO1, HES6, CHRNA1, PRKCH, USP18, C3, PLEKHD1,
SEC24D, VSIG4, ZNF692, KLF8, THEMIS2, IFIH1, ALDH18A1, C1QL3, NPC1, CATSPER4, BRCA2, UNC93B1, NCAPH, MLPH, EXOC2, MGAT5, TRIM5, JAM3, ACSS2, RMDN3, TAS1R1, LDLRAD3, ANKRD36, CTSG, CDK1,
MYEOV, MUC2, ITPR2, IP6K3, MX1, IFI44L, SLC38A5, DDX60, RBL1, OXNAD1, PLCL1, CHIT1, BLOC1S3, TOP2A, TMEM255A, MIIP, CLEC12B, ADRA2A, BPIFB1, HPS3, NT5C2, IFIT2, SERPINE1, TOP3B, SLC2A8,
CDC20B, CLPB, CXCL14, LNPEP, SLC2A6, SNX18, TMEM106A, MALL, ABCC3, CSTF2T, ERC1, ITGA5, ACER2, CDT1, CCNF, LDHC, SLC35G1, TRAFD1, COL20A1, SCN5A, TOR1B, MYO5A, PTPN9, SLC25A25, PDXP,
KRT6B, CA7, TRIM22, CCL8, SAPCD2, CDC20, DNAJC11, AQP5, APOBEC3A, SAP130, KRT6A, UBE3D, PPM1J, SAMD4A, CCHCR1, HCN1, PRPF3, KCNA3, PIK3R5, ZBP1, RACGAP1, GJB1, FPR3, TRPC4AP, APOBEC3H,
MOV10, PML, ANLN, SPRY2, FAM171A1, PSG3, GIMAP6, IFI27, DACT3, BUB1, MPEG1, RFC3
